Puromycin
Homo sapiens, Harmonizome dataset CTD Gene-Chemical Interactions

An aminonucleoside antibiotic, derived from the Streptomyces alboniger bacterium, that causes premature chain termination during translation taking place in the ribosome. (Chemical Entities of Biological Interest Ontology, CHEBI_17939)

Link: http://ctdbase.org/detail.go?type=chem&acc=D011691
Set type: chemical
Association: gene-chemical associations by manual literature curation
Measurement: association by literature curation

Genes (20):
ABCB1, AHR, BAX, BCL2, BCL2L1, CASP3, CASP9, CCL2, CCL4, CTNNB1, CXCL8, DEF6, IL6R, IRF1, NPHS1, NR3C1, PTGER4, PTGS2, TBXA2R, VEGFA
